Organism: Homo sapiens
Source: Enrichr library GWAS Catalog 2025
Set type: genes mapped to variants associated with a trait
Resource: https://www.ebi.ac.uk/gwas

Genes (9):
GALNTL5, CDH23, PDILT, GALNT11, KMT2C, RRM2, HPCAL1, MEOX2, UMOD

Set: KIDNEY FUNCTION DECLINE TRAITS
